secretory IgA immunoglobulin complex (GO:0071751)
Homo sapiens, miEAA, GO Annotations indirect mature

microRNAs (66):
hsa-miR-1224-3p hsa-miR-1236-3p hsa-miR-1260a hsa-miR-1260b hsa-miR-1273h-5p hsa-miR-133a-3p hsa-miR-149-3p hsa-miR-150-5p hsa-miR-155-5p hsa-miR-1827 hsa-miR-1910-3p hsa-miR-2116-3p hsa-miR-2276-5p hsa-miR-24-3p hsa-miR-2467-3p hsa-miR-30b-3p hsa-miR-30c-1-3p hsa-miR-30c-2-3p hsa-miR-3122 hsa-miR-3612 hsa-miR-3620-3p hsa-miR-3689a-3p hsa-miR-3689b-3p hsa-miR-3689c hsa-miR-3913-5p
hsa-miR-3937 hsa-miR-4281 hsa-miR-4284 hsa-miR-4486 hsa-miR-450a-1-3p hsa-miR-4649-5p hsa-miR-4713-5p hsa-miR-4728-5p hsa-miR-4743-5p hsa-miR-4793-3p hsa-miR-504-5p hsa-miR-508-5p hsa-miR-532-3p hsa-miR-583 hsa-miR-6089 hsa-miR-642a-5p hsa-miR-650 hsa-miR-6511a-5p hsa-miR-6512-3p hsa-miR-6513-5p hsa-miR-661 hsa-miR-6720-5p hsa-miR-6729-5p hsa-miR-6779-5p hsa-miR-6780a-5p
hsa-miR-6785-5p hsa-miR-6788-5p hsa-miR-6799-5p hsa-miR-6808-5p hsa-miR-6849-3p hsa-miR-6883-5p hsa-miR-6892-3p hsa-miR-6893-5p hsa-miR-7106-5p hsa-miR-7152-3p hsa-miR-766-3p hsa-miR-7703 hsa-miR-877-3p hsa-miR-887-5p hsa-miR-939-3p hsa-miR-940
